Increased phosphoribosylpyrophosphate synthetase level
Homo sapiens, Human Phenotype Ontology gene annotations

Abnormally elevated level of the enzyme phosphoribosyl pyrophosphatesynthetase, which catalyzes the synthesis of PP-ribose-P from ATP and ribose-5-phosphate.

Identifier: HP:0003240
Synonyms: Increased phosphoribosyl pyrophosphate synthetase activity; Increased PRPS1 activity
Parent terms: is a Abnormal phosphoribosylpyrophosphate synthetase level

Genes with this phenotype in their diseases (1):
- PRPS1 (phosphoribosyl pyrophosphate synthetase 1): Severe phosphoribosylpyrophosphate synthetase superactivity (ORPHA:411543, very frequent); Mild phosphoribosylpyrophosphate synthetase superactivity (ORPHA:411536, very frequent); phosphoribosylpyrophosphate synthetase superactivity (OMIM:300661, 7/7)
